Set: benzamide
Species: Homo sapiens
Database: Harmonizome dataset CTD Gene-Chemical Interactions
Description: An aromatic amide that consists of benzene bearing a single carboxamido substituent. The parent of the class of benzamides. (Chemical Entities of Biological Interest Ontology, CHEBI_28179)
Link: http://ctdbase.org/detail.go?type=chem&acc=C037689
Set type: chemical
Association: gene-chemical associations by manual literature curation
Measurement: association by literature curation

Genes (28):
GCK, HDAC3, TEP1, CXCR2, SIRT1, CXCR1, LYN, PCNA, GABRD, ESR1, HSD11B1, NOS2, CHRM1, HDAC1, TERT, CASP3, AIFM1, NCOA3, PYGL, EGFR, SRC, PARP1, SLC6A9, MPL, GABRA4,
TNF, GABRB2, GABRB3
